Organism: Mus musculus (genes given as human orthologs)
Source: Harmonizome dataset MPO Gene-Phenotype Associations
Set type: phenotype
Association: gene-phenotype associations from phenotyping studies of knockout mice
Measurement: association by various assays depending on phenotype

Genes (108):
SOCS2, TTC7A, LDLR, JUND, EGR1, A2M, AKAP12, NCKAP1L, TNFRSF13B, CYS1, GOLM1, ZFP36, CD44, RHBDD3, FAH, ENTPD5, DTX1, SCP2, TNFSF10, SOCS1, TIMP3, MEFV, NR1H4, TANK, SCARA5,
IL22, TNFAIP3, IL2RB, IGFBP1, LEP, FASLG, BIN3, CLEC4G, SH3BP2, LTA, RELB, NOTCH1, IL2, UNC93B1, PEX7, C4A, FAIM, CHD2, PROC, CTSV, NCOA5, LAT, FCGR2B, BCL6, PHYH,
TP53, ARIH2, NFKB1, IL4R, PRKDC, SIRT3, XCL1, TLR4, IL6R, GPR132, PPIA, RC3H1, ABCB4, LYN, C3, SIRT7, SLC19A3, INHA, RELA, GSTZ1, MC4R, CCR2, IL12RB2, LECT2, UACA,
PRF1, CBS, PLAUR, MAP3K14, NFE2L2, TET2, MIR122, HMOX1, AGPAT2, CEBPA, AIRE, FOXP3, E2F2, MAN2A1, TIPE2, GLMP, ACOX1, SERPINC1, NFKB2, PECAM1, PLAU, LEPR, HABP2, LIG4, F2RL1,
MTA2, PTPRC, MAT1A, TNFRSF1A, MPZL3, TK1, EFS, TGFB1

Set: liver inflammation
Link: http://www.informatics.jax.org/searches/Phat.cgi?id=MP:0001860
